# beta-Alanine metabolism

Organism: Drosophila melanogaster
Source: FlyEnrichr library KEGG 2019
Set type: genes taking part in a curated pathway

Genes (19):
- su(r) (suppressor of rudimentary)
- Gabat (gamma-aminobutyric acid transaminase)
- CRMP (Collapsin Response Mediator Protein)
- Echs1 (Enoyl-CoA hydratase, short chain 1)
- Cndp2 (Cytosolic non-specific dipeptidase 2)
- CG17896 (uncharacterized protein)
- CG15093 (uncharacterized protein)
- SpdS (Spermidine Synthase)
- Aldh7A1 (Aldehyde dehydrogenase 7 family member A1)
- Mcad (Medium-chain acyl-CoA dehydrogenase)
- Sms (Spermine synthase)
- b (black)
- Aldh-III (Aldehyde dehydrogenase type III)
- Aldh (Aldehyde dehydrogenase)
- pyd3 (pyd3)
- CG31075 (uncharacterized protein)
- Hibch (3-hydroxyisobutyryl-CoA hydrolase)
- Mtpalpha (Mitochondrial trifunctional protein alpha subunit)
- Gad1 (Glutamic acid decarboxylase 1)
